Gene set: MLP2
Organism: Saccharomyces cerevisiae
Source: YeastEnrichr library PPI Hubs BioGRID 2018
Set type: interaction partners of the named gene

Genes (252):
FPR3, MPS3, MNP1, HEK2, DBP10, THP1, DET1, TDH1, NUP57, NHP6A, RPS1B, MLP2, MTR2, TEF1, FBA1, PRE7, SBP1, SPC97, NUP120, STI1, PAB1, SCP160, DOT6, POM34, PDX1,
MLP1, RPN12, MSC3, DCP1, YPR158C-C, TCB3, SSB1, PRE5, RPT4, BPT1, CMD1, NUD1, YLR146W-A, NSP1, SFI1, RPN13, SAS10, HFA1, SPC29, MEX67, EAP1, CNM67, FIP1, RPN1, NUP2,
RPS7A, YHM2, NOP16, TDH3, PDC1, PBP4, CDC28, ADH1, SIZ1, RBL2, IPP1, SEC16, MRD1, WTM1, MAD1, NUP42, SUS1, PRE8, BBP1, DBP3, RPN9, NUP84, HTA1, CDC19, MIM2,
RPL5, NUP170, NUP188, SAM1, RSA3, KAP95, NUP116, RPP0, SUB2, SNU13, HPR1, YRA1, CMI7, PUF3, SPT5, THP2, LEA1, SPC110, SSA2, ETT1, NUP49, SCL1, LOC1, TRM732, SUI2,
HTB1, FPR1, OYE3, SOF1, RPL7B, TFC3, RPS13, GCN1, PGK1, EFT2, BUD21, NDC1, PDR11, LHP1, NSR1, SRP1, AHA1, CAF40, ASM4, TEF2, NUG1, PRE4, RPS4B, NOP56, TAO3,
ALG11, TIF34, RPN8, TEP1, CCR4, YDJ1, ESC1, SPC98, RPN5, RPT2, NUP145, RTT103, SLX9, BMH1, NUP82, NUP192, NBA1, RPT3, TAD3, RNR2, SHE3, SEM1, RPL27B, TSA1, SSE1,
PET9, NUP60, SUB1, CDC10, YEF3, MAE1, PGI1, GFD1, PRE9, HTZ1, NUP85, NUP159, SEC13, NOC4, YHS7, RPL6B, BFA1, KAP123, NBP1, RPT1, YKU70, SPT16, SPC72, SAC3, RPL16A,
HSC82, RPO26, YCK2, PSP2, GLE1, NOP58, GCN5, COP1, NNK1, MPT5, RPN2, GPM1, MFT1, NOP53, SMD1, RPT5, NUP53, TMA19, RPN3, RPS5, PUP3, MET3, SSB2, KEL1, RPN10,
MPS2, MPS1, CDC31, NUP133, PSA1, MPP10, RPL10, RPL2B, PRE6, MOT2, SSA1, RRP17, ENO2, EFG1, RPN11, PBP1, RPS0B, ENO1, PMA1, STO1, TUB4, GBP2, ASC1, RPT6, SEG2,
PRE3, DHH1, ULP1, NPL3, YRA2, ACP1, LSM5, NAB2, UBP3, CRM1, XRN1, NUP1, LAM4, DBP5, GLE2, HOS3, PFK1, KRI1, HRB1, PML39, KAR1, ACT1, NIC96, SEH1, NUP157,
POM152, SPC42
